Curated gene-disease associations, Comparative Toxicogenomics Database
Organism: Homo sapiens
Each line gives the genes, then the name.

CTH (PMID 27273718); NDP (PMID 29654250); NF1 (PMID 29847659) -> Retinal Neovascularization
ATOH7 (OMIM 221900) -> Retinal Nonattachment, Nonsyndromic Congenital
CRB1 (PMID 11389483); CTC1 (PMID 22267198) -> Retinal Telangiectasis
F5 (PMID 12022286); ITGA2 (PMID 12928694); VEGFA (PMID 16680105) -> Retinal Vein Occlusion
GUCY2D (OMIM 601777) -> Retinal cone dystrophy 2
CRH (PMID 11384150); NDP (PMID 29654250) -> Retinitis
IMPDH1 (OMIM 180105) -> Retinitis Pigmentosa 10
PRPF31 (OMIM 600138) -> Retinitis Pigmentosa 11
CRB1 (OMIM 600105) -> Retinitis Pigmentosa 12
PRPF8 (OMIM 600059) -> Retinitis Pigmentosa 13
TULP1 (OMIM 600132) -> Retinitis Pigmentosa 14
PRPF3 (OMIM 601414) -> Retinitis Pigmentosa 18
ABCA4 (OMIM 601718) -> Retinitis Pigmentosa 19
RP2 (OMIM 312600) -> Retinitis Pigmentosa 2
RPE65 (OMIM 613794) -> Retinitis Pigmentosa 20
EYS (OMIM 602772) -> Retinitis Pigmentosa 25
CERKL (OMIM 608380) -> Retinitis Pigmentosa 26
NRL (OMIM 613750) -> Retinitis Pigmentosa 27
RPGR (OMIM 300029) -> Retinitis Pigmentosa 3
FSCN2 (OMIM 607921) -> Retinitis Pigmentosa 30
TOPORS (OMIM 609923) -> Retinitis Pigmentosa 31
CLCC1 (OMIM 609913) -> Retinitis Pigmentosa 32
SNRNP200 (OMIM 610359) -> Retinitis Pigmentosa 33
SEMA4A (OMIM 610282) -> Retinitis Pigmentosa 35
PRCD (OMIM 610599) -> Retinitis Pigmentosa 36
NR2E3 (OMIM 611131) -> Retinitis Pigmentosa 37
RHO (OMIM 613731) -> Retinitis Pigmentosa 4
PROM1 (OMIM 612095) -> Retinitis Pigmentosa 41
KLHL7 (OMIM 612943) -> Retinitis Pigmentosa 42
IDH3B (OMIM 612572) -> Retinitis Pigmentosa 46
PRPH2 (OMIM 608133); ROM1 (OMIM 608133) -> Retinitis Pigmentosa 7
RP9 (OMIM 180104) -> Retinitis Pigmentosa 9
RPGR (OMIM 300455) -> Retinitis Pigmentosa, X-Linked, And Sinorespiratory Infections, With Or Without Deafness
RP1 (OMIM 180100) -> Retinitis pigmentosa 1
RB1 (OMIM 180200) -> Retinoblastoma
AGT (PMID 15387897) -> Retinopathy of Prematurity
RS1 (PMID 16088326, 21738583) -> Retinoschisis
PRRX1 (PMID 23444262) -> Retrognathia
TINF2 (PMID 18252230) -> Revesz Debuse syndrome
RHAG (OMIM 268150) -> Rh-Null, Regulator Type
